Relations of Homo sapiens DDX4 in MSigDB transcription factor motif sets, through Pathway Commons

DDX4 has its expression controlled by HIF1A; MYC; PCBP1; ZEB1.